# stress-induced mitochondrial fusion

Organism: Gallus gallus
Source: Gene Ontology annotations
Aspect: biological process
Evidence codes: IEA electronic annotation

Merging of two or more mitochondria within a cell to form a single compartment, as a result of a disturbance in cellular homeostasis.

Genes annotated directly (2):
- STOML2 (stomatin like 2): involved in, IEA
- THG1L (tRNA-histidine guanylyltransferase 1 like): involved in, IEA

Identifier: GO:1990046
Parent terms: is a mitochondrial fusion; is a cellular response to stress
